LY2183240
Homo sapiens, DSigDB

Evidence: PubChem bioassay activity

Targets (1):
- ALDH1A1 (aldehyde dehydrogenase 1 family member A1): Potency 1.0 uM
